# broken

Organism: Homo sapiens
Source: Harmonizome dataset GeneRIF Biological Term Annotations
Set type: biological term
Association: gene-biological term associations from literature-supported statements describing functions of genes
Measurement: association by literature curation

Genes (20):
PPBPP1, GAD2, GCK, HMMR, ATM, PRKDC, RO60, NBN, SNCA, MST1R, KMT2A, POLL, FANCD2, ITGA1, FANCI, MRE11, TREX2, BAX, PPBP, RAD50
